microRNA set: SLC5A3
Species: Homo sapiens
Database: miEAA, NPInter mature

microRNAs (8):
hsa-miR-30e-3p hsa-miR-877-3p hsa-miR-30c-1-3p hsa-miR-30d-3p hsa-miR-340-3p hsa-miR-183-3p hsa-miR-30b-3p hsa-miR-30a-3p
